hypoxia-inducible factor-proline dioxygenase activity
Macaca mulatta, Gene Ontology annotations

Catalysis of the reaction: 2-oxoglutarate + L-prolyl-[hypoxia-inducible factor alpha subunit] + O2 = CO2 + succinate + trans-4-hydroxy-L-prolyl-[hypoxia-inducible factor alpha subunit].

Identifier: GO:0160082
Synonyms: HIF prolyl hydroxylase
Parent terms: is a peptidyl-proline 4-dioxygenase activity
Aspect: molecular function
Evidence codes: IEA electronic annotation

Genes annotated directly: enables, IEA (4):
- EGLN2 (egl-9 family hypoxia inducible factor 2)
- P4HTM (prolyl 4-hydroxylase, transmembrane)
- EGLN3 (egl-9 family hypoxia inducible factor 3)
- EGLN1 (egl-9 family hypoxia inducible factor 1)
